# Hyperreflexia

Organism: Homo sapiens
Source: DisGeNET, all sources
Class: Finding

Score 0.3 or more (5):
ABAT, ATXN7, CHRNB2, PMP22, TTPA

Score 0.1 to 0.3 (534):
ABCB7, ABCA4, ACOX1, ADAR, ADCY5, AHR, AMPD2, AMT, FAS, ARL3, ARSA, ASNS, ATP6V1A, ATRX, KIF1A, AUH, BBS2, BCS1L, BRCA1, BRCA2, C4A, CA4, CA8, CACNA1A, CACNA1E,
CDK6, TPP1, CCR1, CNGB1, CNGA1, COX10, COX15, CRAT, CREBBP, CRX, CSF1R, CTNNA2, CYP27A1, DARS1, DCTN1, DDC, DDX3X, TIMM8A, DGUOK, DLAT, DYNC1I2, DNMT1, DPAGT1, ECHS1, PHC1,
EIF2S3, ELN, EP300, ERCC1, ERCC3, ERCC4, EYA1, FANCA, FANCC, FANCD2, FANCE, ACSL4, FANCB, FANCF, FANCG, FTL, FUS, GAD1, B4GALNT1, GAMT, GARS1, GBA1, GCH1, GCSH, GJA1,
GCLC, GLDC, GLRA1, GLRB, GLUL, GM2A, GNAQ, GRN, GRIN1, GRM1, GTF2I, GUCA1B, HTT, HEXB, HLA-B, HPRT1, HRAS, HSPD1, IDH3A, IDH3B, IGHMBP2, IL10, IL12A, IMPDH1, IREB2,
ITPR1, KCNA1, KCNC3, KCND3, KCNJ6, KIF5A, KRAS, L1CAM, LIMK1, LMNB1, MAK, MAN2B1, MAPT, MAT1A, MECP2, MEFV, ATXN3, MT-ATP6, MT-ND1, MT-ND2, MT-ND3, MT-ND4, MT-ND5, MT-ND6, MT-TK,
MT-TL1, MT-TV, MT-TW, NAGA, NDUFA2, COXFA4, NDUFA9, NDUFA10, NDUFS1, NDUFS2, NDUFS3, NDUFV1, NDUFS4, NDUFS8, NDUFV2, NEFH, NEK1, NEK2, NEU1, NRAS, NRL, NTRK2, OPA1, PAH, PRKN,
PAX1, CHMP1A, PDE6A, PDE6G, PDGFB, PDE6B, PDGFRB, PDHA1, PDYN, PEX1, PEX6, PEX10, PEX12, PEX13, PEX14, PIGA, PLG, PLP1, EXOSC9, PODXL, PPP2R2B, PPP3CA, PRKCG, PRNP, PRPH,
HTRA1, PSAP, PSEN1, PTS, PEX19, PEX2, PEX5, ALDH18A1, RAD51, RAD51C, RARS1, RBP3, PRPH2, RFC2, RGR, RHO, RLBP1, ROM1, RP9, RP1, RP2, RPGR, RPE65, RTN2, SAG,
ATXN1, ATXN8OS, SCN8A, SDHA, SDHD, STIL, SLC1A4, SLC2A1, SLC16A2, SLC18A2, SLC20A2, SNCA, SOD1, SPAST, SPG7, SPR, SPTAN1, SPTBN2, STAT4, ELOVL4, ABCC8, SURF1, VAMP1, TAF2, TAF13,
TLR4, TUB, TULP1, UBE3A, UCHL1, USH2A, CLRN1, VCP, VLDLR, BEST1, VRK1, CLIP2, XRCC2, AAAS, IFT88, GAN, KDM5C, KLRC4, PLA2G6, OFD1, PEX3, CNTNAP1, CASK, PRKRA, SLC25A12,
CTSF, GPAA1, PEX11B, PROM1, SQSTM1, AP1S2, CACNA1G, BAZ1B, PRPF4, PRPF3, AIFM1, SLC6A5, AP4M1, LRAT, COPB2, ADGRG1, TRIP12, ZNHIT3, PEX16, CYP7B1, TBX4, GTF2IRD1, CEP135, RUBCN, IFT140,
FRMPD4, MATR3, DHX38, DNAJC6, RUSC2, WASHC5, AP5Z1, KIF14, NR2E3, HUWE1, PQBP1, ALG3, TOPORS, GPHN, STUB1, SIGMAR1, APC2, TFG, WARS2, MAD2L2, MERTK, NOP56, PRPF8, ERLIN1, FARS2,
AP4B1, KIF1C, WDR4, PNPLA6, CLP1, CIT, POLR3A, AP4S1, ERLIN2, CHP1, PARK7, RAB3GAP1, NT5C2, CEP152, SNRNP200, SETX, SPART, NFASC, ANKLE2, PMPCA, PLCB1, DENND5A, DDHD2, BICD2, NCAPD3,
RPGRIP1L, ARHGEF18, ATP13A2, CRB1, AP4E1, PIGN, ARL2BP, NUP62, PRPF6, DSTYK, FBXO7, FSCN2, ATXN10, COG4, TMEM186, NDUFAF3, PARS2, CHMP2B, AUTS2, ABHD12, PRPF31, IFT172, HIBCH, SACS, BSCL2,
TBL2, CYFIP2, UQCRQ, COQ2, HTRA2, PCLO, SETD2, NDUFAF4, UBE2T, TBK1, PYCR2, GMPPA, PSAT1, SCAPER, KCNK4, IMPG2, EXOSC3, ATL1, NDUFA13, MLXIPL, MECR, RLIM, CHCHD2, TACO1, GLRX5,
UBAP1, PCDH12, REEP2, SPG21, LIPT1, ZFR, WWOX, ERAP1, ATP8A2, TREM2, TMEM106B, GTPBP2, AHI1, NDE1, VPS13C, GDAP2, NSUN2, FANCL, ANO10, MTPAP, DARS2, RFWD3, LINS1, VPS13D, FANCI,
ELP2, TRAPPC14, CWF19L1, SLC29A3, FOXRED1, POMGNT1, PEX26, VAC14, POLR3B, CCDC88A, CDK5RAP2, SPATA7, CPAP, KIZ, NDUFA12, KLHL7, INPP5E, MCCC1, MFF, PRDM8, COQ8A, COQ9, RARS2, KNL1, GJC2,
MCOLN1, JPH3, SCYL1, MYORG, KIDINS220, CC2D2A, TRMT5, KIAA1549, ALS2, FANCM, GBA2, SLC7A14, AGBL5, TRAPPC11, MCCC2, SLC39A8, IFIH1, IRF2BPL, SEMA4A, NSD1, PINK1, REEP1, MRPS34, NDUFAF5, MCPH1,
PALB2, NARS2, SLC25A22, ALG9, ZNF408, TCTN2, DHDDS, PANK2, PGAP1, OPA3, SPG11, NUBPL, CEP63, SLC19A3, DDHD1, CLPB, ISCA1, C19orf12, JAM3, BRIP1, ARL6, FAM161A, RNASEH2C, SLX4, NKX6-2,
HYCC1, GPT2, MFSD2A, ATAD1, WDR73, ALG2, GFM1, TMEM67, MTRFR, RFT1, NDUFAF2, CDHR1, REEP6, MARS2, SLC46A1, TOE1, LRRK2, TRAPPC6B, ISCA2, TTC8, MTFMT, WDR81, CPT1C, ZNF513, GLYCTK,
NDUFAF6, HGSNAT, RDH12, TTBK2, IL23R, SIK1, CFAP418, SASS6, ARX, IBA57, VWA3B, C9orf72, SAMD9L, BRAT1, NALCN, ASPM, WDR62, UBAC2, JMJD8, SLC6A19, TGM6, EYS, TUBB2B, NDUFS7, CERKL,
PCARE, ALG11, CCDC88C, SDHAF1, ATXN8, PRCD, PET100, OCLN, IL12A-AS1

UMLS: C0151889
